# acid-amino acid ligase activity (GO:0016881)

Organism: Saccharomyces cerevisiae
Source: YeastEnrichr library GO Molecular Function 2018
Set type: genes annotated to a Gene Ontology molecular function

Genes (9):
RMA1 CAB2 GSH2 PAN6 ADE1 MET7 DPH6 FOL3 GSH1
